glycolipid mannosyltransferase activity (GO:0004376)
Homo sapiens, miEAA, GO Annotations indirect mature

microRNAs (9):
hsa-miR-6504-3p hsa-miR-375-3p hsa-miR-3159 hsa-miR-7151-3p hsa-miR-9-5p hsa-miR-149-5p hsa-miR-4740-3p hsa-miR-552-3p hsa-miR-6778-3p
